Organism: Homo sapiens
Source: Enrichr library BioPlex 2017
Set type: proteins that physically interact with the named protein or belong to its complex
Resource: http://bioplex.hms.harvard.edu/

Genes (19):
- LPAR1 (lysophosphatidic acid receptor 1)
- EEF1G (eukaryotic translation elongation factor 1 gamma)
- SPPL2B (signal peptide peptidase like 2B)
- IPPK (inositol-pentakisphosphate 2-kinase)
- NDEL1 (nudE neurodevelopment protein 1 like 1)
- DTNBP1 (dystrobrevin binding protein 1)
- RETREG3 (reticulophagy regulator family member 3)
- FAM167A (family with sequence similarity 167 member A)
- SPC25 (SPC25 component of NDC80 kinetochore complex)
- VTN (vitronectin)
- SSX3 (SSX family member 3)
- YIPF3 (Yip1 domain family member 3)
- ADAM32 (ADAM metallopeptidase domain 32)
- CDR2 (cerebellar degeneration related protein 2)
- EEF1D (eukaryotic translation elongation factor 1 delta)
- BORCS6 (BLOC-1 related complex subunit 6)
- PSMD7 (proteasome 26S subunit, non-ATPase 7)
- CAPN1 (calpain 1)
- RTN4 (reticulon 4)

Gene list: KTN1
